Relations of Homo sapiens ALG1 in curated interaction databases, through Pathway Commons

ALG1 interacts with ACE2 (BioGRID) [PMID 34709727]; ATG9A (BioGRID) [PMID 34369648]; ATXN3 (BioGRID) [PMID 29111377]; BAG3 (BioGRID) [PMID 23824909]; BSG (BioGRID) [PMID 34709727]; CCNF (BioGRID) [PMID 36114006]; CFTR (IntAct/BioGRID) [PMID 26618866, 36012204]; CLEC16A (BioGRID) [PMID 36538041]; CUL3 (BioGRID) [PMID 35563538]; DPP4 (BioGRID) [PMID 34709727]; DUSP7 (BioGRID) [PMID 28675297]; EGLN3 (BioGRID) [PMID 26972000]; FAM20C (BioGRID) [PMID 32149426]; FBXO6 (BioGRID) [PMID 22268729]; FHIP1A (IntAct) [PMID 34882091]; FURIN (BioGRID) [PMID 34709727]; HSCB (IntAct/BioGRID) [PMID 28380382]; KCNK3 (IntAct) [PMID 36012204]; LMBR1L (BioGRID) [PMID 31073040]; MAD2L2 (IntAct/BioGRID) [PMID 29656893]; MAP1B (BioGRID) [PMID 35777956]; MMS19 (BioGRID) [PMID 22678362]; MOV10 (BioGRID) [PMID 22658674]; NRP1 (BioGRID) [PMID 34709727]; NTRK1 (IntAct/BioGRID) [PMID 35384245].
ALG1 interacts with NTRK3 (IntAct/BioGRID) [PMID 35384245]; NXF1 (BioGRID) [PMID 22658674]; PLEKHA4 (BioGRID) [PMID 31091453]; POMK (IntAct/BioGRID) [PMID 32707033]; PRKN (BioGRID) [PMID 35256949, 35509820]; PTPN5 (BioGRID) [PMID 27432908]; RIPK4 (IntAct/BioGRID) [PMID 26972000]; RNF4 (BioGRID) [PMID 29180619]; RPS6KB2 (BioGRID) [PMID 25324306]; TGOLN2 (IntAct/BioGRID) [PMID 29568061, 35696571]; TMPRSS11B (BioGRID) [PMID 34709727]; TMPRSS4 (BioGRID) [PMID 34709727]; TOLLIP (BioGRID) [PMID 33545068]; TRIM67 (BioGRID) [PMID 36215168]; TUBA1A (IntAct/BioGRID) [PMID 29568061]; UBC (BioGRID) [PMID 28190767]; VTCN1 (BioGRID) [PMID 32938586]; ZRANB1 (BioGRID) [PMID 35944360].